ABCA3
Homo sapiens, Harmonizome dataset Pathway Commons Protein-Protein Interactions

ATP-binding cassette, sub-family A (ABC1), member 3. The membrane-associated protein encoded by this gene is a member of the superfamily of ATP-binding cassette (ABC) transporters. ABC proteins transport various molecules across extra- and intracellular membranes. ABC genes are divided into seven distinct subfamilies (ABC1, MDR/TAP, MRP, ALD, OABP, GCN20, White). This protein is a member of the ABC1 subfamily. Members of the ABC1 subfamily comprise the only major ABC subfamily found exclusively in multicellular eukaryotes. The full transporter encoded by this gene may be involved in development of resistance to xenobiotics and engulfment during programmed cell death. [provided by RefSeq, Jul 2008] (NCBI Entrez Gene Database, 21)

Link: http://www.ncbi.nlm.nih.gov/gene/21
Set type: interacting protein
Association: protein-protein associations from low-throughput or high-throughput protein-protein interaction data
Measurement: association by data aggregation

Genes (4):
- CANX (calnexin)
- NRF1 (nuclear respiratory factor 1)
- UBC (ubiquitin C)
- LAMP3 (lysosome associated membrane protein 3)
